# PD-0183812

Organism: Homo sapiens
Source: Probes & Drugs

Targets (13):
- CCNA1 (cyclin A1): biochemical pActivity 6.68
- CCNA2 (cyclin A2): biochemical pActivity 6.68
- CCND1 (cyclin D1): biochemical pActivity 8.1
- CCND2 (cyclin D2): biochemical pActivity 8.1
- CCND3 (cyclin D3): biochemical pActivity 8.1
- CCNE1 (cyclin E1): biochemical pActivity 6.78
- CCNE2 (cyclin E2): biochemical pActivity 6.78
- CDK2 (cyclin dependent kinase 2): biochemical pActivity 6.78
- CDK4 (cyclin dependent kinase 4): biochemical pActivity 8.1
- FGFR1 (fibroblast growth factor receptor 1): biochemical pActivity 5.06
- FGFR2 (fibroblast growth factor receptor 2): biochemical pActivity 5.06
- FGFR3 (fibroblast growth factor receptor 3): biochemical pActivity 5.06
- FGFR4 (fibroblast growth factor receptor 4): biochemical pActivity 5.06
